Organism: Homo sapiens
Source: miEAA, NPInter mature

microRNAs (24):
hsa-miR-106a-3p hsa-miR-106b-3p hsa-miR-145-3p hsa-miR-17-3p hsa-miR-20a-3p hsa-miR-20b-3p hsa-miR-302a-3p hsa-miR-302b-3p hsa-miR-302c-3p hsa-miR-302d-3p hsa-miR-302e hsa-miR-330-3p hsa-miR-372-3p hsa-miR-373-3p hsa-miR-5195-3p hsa-miR-519d-3p hsa-miR-520a-3p hsa-miR-520b-3p hsa-miR-520c-3p hsa-miR-520d-3p hsa-miR-520e-3p hsa-miR-520f-3p hsa-miR-526b-3p hsa-miR-93-3p

microRNA set: SNX8
